Organism: Homo sapiens
Source: miEAA, miRTarBase mature

microRNAs (65):
hsa-miR-4768-5p hsa-miR-625-3p hsa-miR-181c-5p hsa-miR-6778-3p hsa-miR-1270 hsa-miR-185-5p hsa-miR-98-5p hsa-miR-365b-5p hsa-miR-4279 hsa-miR-6873-3p hsa-miR-6838-5p hsa-miR-195-5p hsa-miR-15a-5p hsa-miR-5697 hsa-miR-150-5p hsa-miR-6747-3p hsa-miR-4531 hsa-miR-2278 hsa-miR-4755-5p hsa-miR-4262 hsa-miR-6827-3p hsa-miR-424-5p hsa-miR-335-5p hsa-miR-6789-3p hsa-miR-562
hsa-miR-184 hsa-miR-181a-5p hsa-miR-16-5p hsa-miR-8052 hsa-miR-122-3p hsa-miR-340-3p hsa-miR-620 hsa-miR-497-5p hsa-miR-4446-5p hsa-miR-6883-3p hsa-miR-365a-5p hsa-miR-181b-5p hsa-miR-6727-3p hsa-miR-1295b-3p hsa-miR-4722-3p hsa-miR-3120-5p hsa-miR-6887-3p hsa-miR-5192 hsa-miR-6833-3p hsa-miR-124-3p hsa-miR-15b-5p hsa-miR-6809-3p hsa-miR-4306 hsa-miR-5186 hsa-miR-1247-3p
hsa-miR-4502 hsa-miR-4644 hsa-miR-181d-5p hsa-miR-5006-3p hsa-miR-451b hsa-miR-7-5p hsa-miR-6814-5p hsa-miR-4511 hsa-miR-138-2-3p hsa-miR-3162-3p hsa-miR-7110-3p hsa-miR-1976 hsa-miR-3199 hsa-miR-6845-3p hsa-miR-6817-3p

microRNA set: PLPP3
